K48-linked deubiquitinase activity
Aspergillus nidulans FGSC A4, Gene Ontology annotations

Hydrolysis of a ubiquitin unit from a ubiquitinated protein linked via the Lys48 residue of ubiquitin.

Identifier: GO:1990380
Synonyms: K48-specific deubiquitinase activity; K48-specific deubiquitinating activity; Lys48-specific deubiquitinase activity
Parent terms: is a deubiquitinase activity
Aspect: molecular function
Evidence codes: IBA biological aspect of ancestor; IEA electronic annotation

Genes annotated directly (1):
- ANIA_08067 (uncharacterized protein): enables, IBA; IEA
